Organism: Homo sapiens
Source: Probes & Drugs

Targets (4):
- HDAC1 (histone deacetylase 1): cellular pActivity 6.54
- HDAC2 (histone deacetylase 2): cellular pActivity 6.21
- HDAC3 (histone deacetylase 3): cellular pActivity 6.28
- NCOR2 (nuclear receptor corepressor 2): cellular pActivity 6.28

Compound: HD-TAC1
